# Mpp10 complex

Organism: Macaca mulatta
Source: Gene Ontology annotations
Aspect: cellular component
Evidence codes: IBA biological aspect of ancestor; IEA electronic annotation

A protein complex that forms a subcomplex of the 90S preribosome. In S. cerevisiae, it is composed of Mpp10p, Imp3p and Imp4p.

Genes annotated directly (3):
- MPHOSPH10 (M-phase phosphoprotein 10): part of, IBA; IEA
- IMP3 (IMP U3 small nucleolar ribonucleoprotein 3): part of, IBA; IEA
- IMP4 (IMP U3 small nucleolar ribonucleoprotein 4): part of, IBA; IEA

Identifier: GO:0034457
Parent terms: is a nuclear protein-containing complex; part of nucleolus; part of 90S preribosome
